embryonic cranial skeleton morphogenesis (GO:0048701)
Danio rerio, FishEnrichr library GO Biological Process 2018

Set type: genes annotated to a Gene Ontology biological process

Genes (51):
aldh1l1, caspa, cnbpa, dlx3b, dlx4b, ednrab, fam20b, fgf3, fgf8a, fn1a, fsta, furina, gria2a, hand2, hdac4, hmgcrb, hmgcs1, htt, kdm2bb, kdm6a, loxl3b, mab21l2, mapre2, mecom, med12,
med14, meis2a, mkxa, ndnf, nolc1, nr3c1, ocrl, plcb3, pls3, ponzr1, prdm16, prdm1a, ptpn11a, ptpn11b, rbm24a, rbm24b, shha, shhb, smarca4a, smc1al, spns2, tp73, tshz2, vgll2a, wdr43,
wnt3a
